Compounds and their targets, Probes & Drugs
Organism: Homo sapiens
Each line gives the genes, then the name.

SCN5A (biochemical pActivity 5.26; cellular pActivity 5.26); SCN9A (biochemical pActivity 7.55; cellular pActivity 7.55) -> PD189103
SCN5A (biochemical pActivity 5.27; cellular pActivity 5.27); SCN9A (biochemical pActivity 5.88; cellular pActivity 5.88); KCNH2 (cellular pActivity 5.42) -> PD190074
SCN5A (biochemical pActivity 5.27; cellular pActivity 5.27); SCN9A (biochemical pActivity 7.21; cellular pActivity 7.21) -> PD192364
SCN5A (biochemical pActivity 5.28); SCN9A (biochemical pActivity 5.96); SCN1A (biochemical pActivity 5.32) -> PD191886
SCN5A (biochemical pActivity 5.28; cellular pActivity 5.28); SCN2A (biochemical pActivity 5.22; cellular pActivity 5.22) -> PD189260
SCN5A (biochemical pActivity 5.29; cellular pActivity 5.29); SCN9A (biochemical pActivity 6.02; cellular pActivity 6.02) -> PD191943
SCN5A (biochemical pActivity 5.29; cellular pActivity 5.29); SCN9A (biochemical pActivity 7.32; cellular pActivity 7.32) -> PD190504
SCN5A (biochemical pActivity 5.29; cellular pActivity 5.29); SCN9A (biochemical pActivity 7.56; cellular pActivity 7.56) -> PD191977
SCN5A (biochemical pActivity 5.2; cellular pActivity 5.2); SCN9A (biochemical pActivity 7.1; cellular pActivity 7.1); KCNH2 (cellular pActivity 5.1) -> PD190245
SCN5A (biochemical pActivity 5.3) -> PD191922
SCN5A (biochemical pActivity 5.3); KCNH2 (biochemical pActivity 5.4); SCN9A (biochemical pActivity 7.49; cellular pActivity 7.5) -> PD190436
SCN5A (biochemical pActivity 5.31); SCN9A (biochemical pActivity 7.98) -> PD192044
SCN5A (biochemical pActivity 5.31; cellular pActivity 5.31); SCN9A (biochemical pActivity 6.36; cellular pActivity 6.36) -> PD190027
SCN5A (biochemical pActivity 5.31; cellular pActivity 5.31); SCN9A (biochemical pActivity 6.51; cellular pActivity 6.51) -> PD190413
SCN5A (biochemical pActivity 5.32; cellular pActivity 5.32) -> PD190456
SCN5A (biochemical pActivity 5.32; cellular pActivity 5.32); SCN9A (biochemical pActivity 7.72; cellular pActivity 7.72) -> PD191637
SCN5A (biochemical pActivity 5.33; cellular pActivity 5.33); KCNH2 (cellular pActivity 5.25); SCN9A (biochemical pActivity 7.02; cellular pActivity 7.02) -> PD189738
SCN5A (biochemical pActivity 5.33; cellular pActivity 5.33); SCN9A (biochemical pActivity 6.9; cellular pActivity 6.9) -> PD190130
SCN5A (biochemical pActivity 5.35; cellular pActivity 5.36); SCN9A (biochemical pActivity 7.32; cellular pActivity 7.32) -> PD190023
SCN5A (biochemical pActivity 5.36; cellular pActivity 5.36); KCNH2 (cellular pActivity 4.85); SCN9A (biochemical pActivity 6.59; cellular pActivity 6.58) -> PD189717
SCN5A (biochemical pActivity 5.36; cellular pActivity 5.36); SCN9A (biochemical pActivity 5.48; cellular pActivity 5.48) -> PD192242
SCN5A (biochemical pActivity 5.36; cellular pActivity 5.36); SCN9A (biochemical pActivity 6.42; cellular pActivity 6.42) -> PD190019
SCN5A (biochemical pActivity 5.36; cellular pActivity 5.36); SCN9A (biochemical pActivity 6.49; cellular pActivity 6.49) -> PD191937
SCN5A (biochemical pActivity 5.36; cellular pActivity 5.36); SCN9A (biochemical pActivity 6.55; cellular pActivity 6.55) -> PD190028
SCN5A (biochemical pActivity 5.37; cellular pActivity 5.37); SCN9A (biochemical pActivity 6.37; cellular pActivity 6.37); KCNH2 (cellular pActivity 5.48) -> PD189732
SCN5A (biochemical pActivity 5.38; cellular pActivity 5.38) -> PD192128
SCN5A (biochemical pActivity 5.39; cellular pActivity 5.39); SCN9A (biochemical pActivity 7.32; cellular pActivity 7.32) -> PD192418
SCN5A (biochemical pActivity 5.3; cellular pActivity 5.3); KCNH2 (cellular pActivity 5.1); SCN9A (biochemical pActivity 6.5; cellular pActivity 6.5) -> PD189369
SCN5A (biochemical pActivity 5.3; cellular pActivity 5.3); SCN9A (biochemical pActivity 6.1; cellular pActivity 6.1) -> PD190391
SCN5A (biochemical pActivity 5.3; cellular pActivity 5.3); SCN9A (biochemical pActivity 6.1; cellular pActivity 6.1); KCNH2 (cellular pActivity 5.1) -> PD190370
SCN5A (biochemical pActivity 5.3; cellular pActivity 5.3); SCN9A (biochemical pActivity 7.0; cellular pActivity 7.0) -> PD192277
SCN5A (biochemical pActivity 5.3; cellular pActivity 5.3); SCN9A (biochemical pActivity 7.0; cellular pActivity 7.0); KCNH2 (cellular pActivity 5.0) -> PD190247
SCN5A (biochemical pActivity 5.4); KCNH2 (biochemical pActivity 4.77) -> PD191518
SCN5A (biochemical pActivity 5.41; cellular pActivity 5.41); SCN2A (biochemical pActivity 5.47; cellular pActivity 5.47) -> PD189502
SCN5A (biochemical pActivity 5.41; cellular pActivity 5.41); SCN9A (biochemical pActivity 6.38; cellular pActivity 6.38) -> PD191971
SCN5A (biochemical pActivity 5.41; cellular pActivity 5.41); SCN9A (biochemical pActivity 6.82; cellular pActivity 6.82) -> PD192104
SCN5A (biochemical pActivity 5.42) -> F-15845
SCN5A (biochemical pActivity 5.42; cellular pActivity 5.42); SCN9A (biochemical pActivity 7.8; cellular pActivity 7.8) -> PD191989
SCN5A (biochemical pActivity 5.43; cellular pActivity 5.43); SCN9A (biochemical pActivity 6.85; cellular pActivity 6.85) -> PD192389
SCN5A (biochemical pActivity 5.44; cellular pActivity 5.44); SCN2A (biochemical pActivity 5.37; cellular pActivity 5.37) -> PD189299
